ACTRT1 (Homo sapiens): relations recorded in curated interaction databases

ACTRT1 interacts with CCT2 (BioGRID) [PMID 33961781]; CCT3 (BioGRID) [PMID 33961781]; CCT4 (BioGRID) [PMID 33961781]; CCT6A (BioGRID) [PMID 33961781]; CCT6B (BioGRID) [PMID 33961781]; CCT7 (BioGRID) [PMID 33961781]; GAK (IntAct/BioGRID) [PMID 26496610]; MYH9 (IntAct/BioGRID) [PMID 26496610]; PDCL3 (BioGRID) [PMID 33961781]; PDLIM7 (IntAct/BioGRID) [PMID 26496610]; PPP1CB (IntAct/BioGRID) [PMID 26496610]; PRKN (BioGRID) [PMID 35509820]; SERPINB9 (BioGRID) [PMID 33961781]; TCP1 (BioGRID) [PMID 33961781]; USP8 (BioGRID) [PMID 33961781].